Organism: Rattus norvegicus
Source: Rat Genome Database disease ontology annotations
Evidence codes: ISO sequence orthology; ISS sequence or structural similarity

Genes annotated directly (2):
- Cryaa (crystallin, alpha A): ISO from CTD; ISO from OMIM; ISO from ClinVar PMID:10684623; 1 more
- Pitx3 (paired-like homeodomain 3): ISO PMID:9620774

Disease: cataract 9 multiple types
A cataract that has material basis in autosomal recessive or autosomal dominant inheritance of heterozygous or homozygous mutation in the CRYAA gene, which encodes alpha-A-crystallin, on chromosome 21q22.
Identifier: DOID:0110266
Synonyms: Cataract 9, multiple types, with or without microcornea; CRYAA-related disorder; CTRCT9
Parent terms: is a autosomal dominant disease; is a autosomal recessive disease; is a cataract
